Cholangitis, Sclerosing
Homo sapiens, Harmonizome dataset GAD Gene-Disease Associations

Association: gene-disease associations curated from genetic association studies
Measurement: genetic association by data aggregation from genome-wide association and other genetic association studies

Genes (11):
- HLA-B (major histocompatibility complex, class I, B)
- MMP3 (matrix metallopeptidase 3)
- HLA-DRB1 (major histocompatibility complex, class II, DR beta 1)
- HLA-DQB1 (major histocompatibility complex, class II, DQ beta 1)
- TNF (tumor necrosis factor)
- HLA-DQA1 (major histocompatibility complex, class II, DQ alpha 1)
- BCL2L11 (BCL2 like 11)
- CCR5 (C-C motif chemokine receptor 5)
- ICAM1 (intercellular adhesion molecule 1)
- CFTR (CF transmembrane conductance regulator)
- MST1 (macrophage stimulating 1)
